Compound: GSK481
Species: Homo sapiens
Database: Probes & Drugs

Targets (4):
- ACVR1 (activin A receptor type 1): inhibitor; biochemical pActivity 5.9
- CDK4 (cyclin dependent kinase 4): inhibitor; biochemical pActivity 5.7
- RIPK1 (receptor interacting serine/threonine kinase 1): inhibitor; biochemical pActivity 9.1; cellular pActivity 8.32
- TP53RK (TP53 regulating kinase): inhibitor; biochemical pActivity 5.69
